# Syncope

Organism: Homo sapiens
Source: Enrichr library DisGeNET
Set type: genes associated with a disease
Resource: https://www.disgenet.org

Genes (39):
- ADORA2A (adenosine A2a receptor)
- ADRB1 (adrenoceptor beta 1)
- AKAP9 (A-kinase anchoring protein 9)
- ANK2 (ankyrin 2)
- CACNA1C (calcium voltage-gated channel subunit alpha1 C)
- CACNB2 (calcium voltage-gated channel auxiliary subunit beta 2)
- CALM1 (calmodulin 1)
- CASQ2 (calsequestrin 2)
- CDAN1 (codanin 1)
- DBH (dopamine beta-hydroxylase)
- DSC2 (desmocollin 2)
- EDN1 (endothelin 1)
- GAL (galanin and GMAP prepropeptide)
- GNB3 (G protein subunit beta 3)
- GPD1L (glycerol-3-phosphate dehydrogenase 1 like)
- JUP (junction plakoglobin)
- KCNE1 (potassium voltage-gated channel subfamily E regulatory subunit 1)
- KCNE2 (potassium voltage-gated channel subfamily E regulatory subunit 2)
- KCNE3 (potassium voltage-gated channel subfamily E regulatory subunit 3)
- KCNH2 (potassium voltage-gated channel subfamily H member 2)
- KCNJ2 (potassium inwardly rectifying channel subfamily J member 2)
- KCNJ5 (potassium inwardly rectifying channel subfamily J member 5)
- KCNQ1 (potassium voltage-gated channel subfamily Q member 1)
- KCNT1 (potassium sodium-activated channel subfamily T member 1)
- LMNA (lamin A/C)
- MYBPC3 (myosin binding protein C3)
- NKX2-5 (NK2 homeobox 5)
- PKP2 (plakophilin 2)
- POPDC1 (popeye domain cAMP effector 1)
- PSEN1 (presenilin 1)
- PSEN2 (presenilin 2)
- RNF125 (ring finger protein 125)
- RYR2 (ryanodine receptor 2)
- SCD (stearoyl-CoA desaturase)
- SCN5A (sodium voltage-gated channel alpha subunit 5)
- SNTA1 (syntrophin alpha 1)
- TECRL (trans-2,3-enoyl-CoA reductase like)
- TRDN (triadin)
- TRPM4 (transient receptor potential cation channel subfamily M member 4)
